Set: DENND6A-DT
Species: Homo sapiens
Database: Enrichr library lncHUB lncRNA Co-Expression
Set type: genes whose expression correlates most with the named gene across public RNA-seq samples
Resource: https://amp.pharm.mssm.edu/lnchub/

Genes (100):
- ATAD3A (ATPase family AAA domain containing 3A)
- GSTT4 (glutathione S-transferase theta 4)
- CCT8L2 (chaperonin containing TCP1 subunit 8 like 2)
- FABP7 (fatty acid binding protein 7)
- SRR (serine racemase)
- TRMT11 (tRNA methyltransferase 11)
- POP7 (POP7 ribonuclease P/MRP subunit)
- RUNX2 (RUNX family transcription factor 2)
- RUFY4 (RUN and FYVE domain containing 4)
- ANKRD13C-DT (ANKRD13C divergent transcript)
- CATSPER4 (cation channel sperm associated 4)
- IFT25 (intraflagellar transport 25)
- TMEM39B (transmembrane protein 39B)
- OR4D5 (olfactory receptor family 4 subfamily D member 5)
- OR9Q1 (olfactory receptor family 9 subfamily Q member 1)
- RHCE (Rh blood group CcEe antigens)
- IBSP (integrin binding sialoprotein)
- MGAT4D (MGAT4 family member D)
- INSC (INSC spindle orientation adaptor protein)
- CHAF1B (chromatin assembly factor 1 subunit B)
- OR12D3 (olfactory receptor family 12 subfamily D member 3)
- EIF2B3 (eukaryotic translation initiation factor 2B subunit gamma)
- DEFB134 (defensin beta 134)
- CASP8AP2 (caspase 8 associated protein 2)
- OR10G3 (olfactory receptor family 10 subfamily G member 3)
- KLLN (killin, p53 regulated DNA replication inhibitor)
- STAG3 (STAG3 cohesin complex component)
- OR4C5 (olfactory receptor family 4 subfamily C member 5)
- PHOSPHO1 (phosphoethanolamine/phosphocholine phosphatase 1)
- MDFI (MyoD family inhibitor)
- MRPS11 (mitochondrial ribosomal protein S11)
- EME1 (essential meiotic structure-specific endonuclease 1)
- P3H1 (prolyl 3-hydroxylase 1)
- LSM10 (LSM10, U7 small nuclear RNA associated)
- SRM (spermidine synthase)
- OR6C65 (olfactory receptor family 6 subfamily C member 65)
- TSLIG1 (tRNA splicing ligase complex subunit 1)
- YIF1B (Yip1 interacting factor homolog B, membrane trafficking protein)
- IFITM5 (interferon induced transmembrane protein 5)
- FHL3 (four and a half LIM domains 3)
- TERB1 (telomere repeat binding bouquet formation protein 1)
- CNBD2 (cyclic nucleotide binding domain containing 2)
- OR10W1 (olfactory receptor family 10 subfamily W member 1)
- LYRM2 (LYR motif containing 2)
- SP7 (Sp7 transcription factor)
- CDC20 (cell division cycle 20)
- OR8K1 (olfactory receptor family 8 subfamily K member 1)
- HSF2 (heat shock transcription factor 2)
- PLOD1 (procollagen-lysine,2-oxoglutarate 5-dioxygenase 1)
- OR4D9 (olfactory receptor family 4 subfamily D member 9)
- MAP3K7 (mitogen-activated protein kinase kinase kinase 7)
- NKX2-6 (NK2 homeobox 6)
- ADAM30 (ADAM metallopeptidase domain 30)
- GPX7 (glutathione peroxidase 7)
- OR51V1 (olfactory receptor family 51 subfamily V member 1)
- PRAMEF18 (PRAME family member 18)
- RTL3 (retrotransposon Gag like 3)
- RP9 (RP9 pre-mRNA splicing factor)
- MIIP (migration and invasion inhibitory protein)
- AMIGO3 (adhesion molecule with Ig like domain 3)
- LHX8 (LIM homeobox 8)
- OR5AS1 (olfactory receptor family 5 subfamily AS member 1)
- FBXO24 (F-box protein 24)
- TNN (tenascin N)
- ITGB3BP (integrin subunit beta 3 binding protein)
- ESX1 (ESX homeobox 1)
- SWI5 (SWI5 homologous recombination repair protein)
- AURKB (aurora kinase B)
- SLC36A3 (solute carrier family 36 member 3)
- NOL9 (nucleolar protein 9)
- C20orf173 (chromosome 20 open reading frame 173)
- SLC35G6 (solute carrier family 35 member G6)
- MRTO4 (MRT4 homolog, ribosome maturation factor)
- OR1A1 (olfactory receptor family 1 subfamily A member 1)
- C16orf95 (chromosome 16 open reading frame 95)
- ZCCHC13 (zinc finger CCHC-type containing 13)
- PSMB2 (proteasome 20S subunit beta 2)
- TBC1D32 (TBC1 domain family member 32)
- PRR23B (proline rich 23B)
- OR1A2 (olfactory receptor family 1 subfamily A member 2)
- ZIM3 (zinc finger imprinted 3)
- SAP30 (Sin3A associated protein 30)
- PANX3 (pannexin 3)
- PTN (pleiotrophin)
- MED8 (mediator complex subunit 8)
- EXD1 (exonuclease 3'-5' domain containing 1)
- LCTL (lactase like)
- OR2B3 (olfactory receptor family 2 subfamily B member 3)
- COL16A1 (collagen type XVI alpha 1 chain)
- RCN3 (reticulocalbin 3)
- BNIP1 (BCL2 interacting protein 1)
- UBE2J2 (ubiquitin conjugating enzyme E2 J2)
- ERI3 (ERI1 exoribonuclease family member 3)
- HPF1 (histone PARylation factor 1)
- DEFB116 (defensin beta 116)
- WRAP53 (WD repeat containing antisense to TP53)
- C1QTNF2 (C1q and TNF related 2)
- TMPRSS12 (transmembrane serine protease 12)
- PCOLCE (procollagen C-endopeptidase enhancer)
- TAF12 (TATA-box binding protein associated factor 12)
